Disease: Luo-Agrawal neurodevelopmental syndrome
Species: Danio rerio
Database: Alliance of Genome Resources disease annotations
Description: A syndrome characterized by neurodevelopmental delay, hypotonia, dysmorphic features, and growth restriction with or without structural brain abnormalities that has material basis in homozygous mutation in the WSB2 gene on chromosome 12q24.
Identifier: DOID:0070700
Synonyms: WSB2-RELATED DISORDER
Parent terms: is a autosomal recessive disease; is a syndrome
Evidence codes: IEA electronic annotation

Associated genes (1):
- wsb2 (WD repeat and SOCS box containing 2): implicated via orthology, IEA based on WSB2 (Hsa)
